Relations of Homo sapiens SBNO1 in curated interaction databases, through Pathway Commons

SBNO1 interacts with ACRBP (BioGRID) [PMID 33961781]; ACTR3B (BioGRID) [PMID 33961781]; ANKRD49 (BioGRID) [PMID 33961781]; ARL6 (BioGRID) [PMID 33961781]; BBS1 (BioGRID) [PMID 33961781]; BRD4 (BioGRID) [PMID 32416067]; CBX3 (BioGRID) [PMID 34079125]; CDC42 (BioGRID) [PMID 31871319]; CDK8 (IntAct/BioGRID) [PMID 29568061]; CEACAM16 (BioGRID) [PMID 33961781]; CHD3 (BioGRID) [PMID 35831314]; DDA1 (BioGRID) [PMID 37689310]; DSCR9 (IntAct) [PMID 35914814]; EFTUD2 (BioGRID) [PMID 28515276]; EP300 (BioGRID) [PMID 33742100]; EPS15L1 (IntAct/BioGRID) [PMID 27173435]; ESR2 (BioGRID) [PMID 29509190]; GSK3A (IntAct/BioGRID) [PMID 30824926]; GTF3C4 (IntAct/BioGRID) [PMID 27173435]; H2BC10 (BioGRID) [PMID 34079125]; H2BC4 (BioGRID) [PMID 34079125]; H2BC6 (BioGRID) [PMID 34079125]; H2BC7 (BioGRID) [PMID 34079125]; H2BC8 (BioGRID) [PMID 34079125]; H2BC9 (IntAct/BioGRID) [PMID 30021884].
SBNO1 interacts with H3-3A (BioGRID) [PMID 36089195]; H3-3B (BioGRID) [PMID 36089195]; H3C1 (BioGRID) [PMID 36089195]; H3C10 (BioGRID) [PMID 36089195]; H3C11 (BioGRID) [PMID 36089195]; H3C12 (BioGRID) [PMID 36089195]; H3C2 (BioGRID) [PMID 36089195]; H3C3 (BioGRID) [PMID 36089195]; H3C4 (BioGRID) [PMID 36089195]; H3C6 (BioGRID) [PMID 36089195]; H3C7 (BioGRID) [PMID 36089195]; H3C8 (BioGRID) [PMID 36089195]; HSPA2 (BioGRID) [PMID 33961781]; HSPA8 (BioGRID) [PMID 33961781]; IVNS1ABP (IntAct/BioGRID) [PMID 27173435]; MCM2 (IntAct/BioGRID) [PMID 27173435]; MCM4 (IntAct/BioGRID) [PMID 27173435]; MCM6 (IntAct/BioGRID) [PMID 27173435]; MED17 (BioGRID) [PMID 33961781]; MILR1 (BioGRID) [PMID 33961781]; MSH6 (BioGRID) [PMID 35831314]; MYC (BioGRID) [PMID 30415952]; NTAQ1 (IntAct/BioGRID) [PMID 28514442, 33961781]; NTRK1 (BioGRID) [PMID 25921289]; NUP50 (BioGRID) [PMID 34079125].
SBNO1 interacts with P3H1 (BioGRID) [PMID 35831314]; PBDC1 (BioGRID) [PMID 22863883]; PLEKHA4 (BioGRID) [PMID 31091453]; PML (BioGRID) [PMID 34795231]; POLR1G (BioGRID) [PMID 34079125]; PRKAR1A (BioGRID) [PMID 33961781]; PRKN (BioGRID) [PMID 35256949]; PRMT5 (BioGRID) [PMID 26344197]; PTGES3 (BioGRID) [PMID 33961781]; RBM25 (BioGRID) [PMID 26344197]; RTN4 (BioGRID) [PMID 26344197]; SEC24C (BioGRID) [PMID 22863883]; SMAD4 (BioGRID) [PMID 33961781]; SPAG9 (IntAct/BioGRID) [PMID 27173435]; SRSF2 (BioGRID) [PMID 26344197]; SSRP1 (BioGRID) [PMID 22863883]; STAU1 (BioGRID) [PMID 30948266]; SUB1 (BioGRID) [PMID 26344197]; TERF2IP (BioGRID) [PMID 34079125]; TIPARP (BioGRID) [PMID 35439318]; TLK2 (IntAct) [PMID 33323470]; TP53 (BioGRID) [PMID 32807901]; TRIM67 (BioGRID) [PMID 36215168]; UBR4 (BioGRID) [PMID 26344197]; USP15 (IntAct/BioGRID) [PMID 27173435].
SBNO1 interacts with VIRMA (BioGRID) [PMID 29507755]; ZBTB2 (BioGRID) [PMID 33961781]; ZFP36L2 (BioGRID) [PMID 29449217]; ZNF444 (BioGRID) [PMID 33961781].